Intermediate epithelia, prostate female
Homo sapiens, Human Reference Atlas ASCT+B tables

Located in: epithelium of female urethra
Organ: prostate female
References: DOI: 10.1002/path.5751

Gene markers (3):
- KRT13 (keratin 13)
- MUC4 (mucin 4, cell surface associated)
- ESR1 (estrogen receptor 1)
